Organism: Danio rerio
Source: Gene Ontology annotations
Aspect: biological process
Evidence codes: IBA biological aspect of ancestor; IEA electronic annotation

Genes annotated directly: involved in, IEA; IBA (7):
- exoc1 (exocyst complex component 1)
- exoc3l1 (exocyst complex component 3 like 1)
- exoc3l2a (exocyst complex component 3 like 2a)
- exoc4 (exocyst complex component 4)
- si:dkey-45k15.1 (si:dkey-45k15.1)
- tnfaip2a (tumor necrosis factor, alpha-induced protein 2a)
- tnfaip2b (tumor necrosis factor, alpha-induced protein 2b)

Genes annotated directly: involved in, IBA (28):
- cdk16 (cyclin dependent kinase 16)
- exoc6 (exocyst complex component 6)
- rab11a (RAB11a, member RAS oncogene family)
- rab13 (RAB13, member RAS oncogene family)
- rab25a (RAB25, member RAS oncogene family a)
- rab3b (RAB3B, member RAS oncogene family)
- rab3c (RAB3C, member RAS oncogene family)
- rab3da (RAB3D, member RAS oncogene family, a)
- rab3db (RAB3D, member RAS oncogene family, b)
- rab40b (RAB40B, member RAS oncogene family)
- rab44 (RAB44, member RAS oncogene family)
- scamp5a (secretory carrier membrane protein 5a)
- scamp5b (secretory carrier membrane protein 5b)
- snap23.2 (synaptosome associated protein 23.2)
- snap25a (synaptosome associated protein 25a)
- snap25b (synaptosome associated protein 25b)
- snap29 (synaptosome associated protein 29)
- snap47 (synaptosome associated protein 47)
- stx17 (syntaxin 17)
- stx1a (syntaxin 1A (brain))
- stxbp5a (syntaxin binding protein 5a (tomosyn))
- stxbp5l (syntaxin binding protein 5L)
- sytl2a (synaptotagmin-like 2a)
- sytl3 (synaptotagmin-like 3)
- sytl5 (synaptotagmin-like 5)
- vamp7 (vesicle associated membrane protein 7)
- washc1 (WASH complex subunit 1)
- washc3 (WASH complex subunit 3)

Genes annotated directly: involved in, IEA (13):
- rims4
- exoc7 (exocyst complex component 7)
- exoc3l2b (exocyst complex component 3 like 2b)
- rims1a
- lin7a (lin-7 cell polarity scaffold A)
- rims2b
- lin7b (lin-7 cell polarity scaffold B)
- sycn.1 (syncollin, tandem duplicate 1)
- rims1b
- rims3
- rims2a
- exoc3l4 (exocyst complex component 3 like 4)
- si:dkey-196h17.9 (si:dkey-196h17.9)

Genes annotated directly: involved in, IBA; IEA (4):
snap23.1 si:ch211-266g18.6 sytl1 sytl2b

Further genes annotated to more specific terms (29):
cadps2 cadpsa cadpsb clnk cplx1 dchs1b otofa rab11fip1b rab11fip2 rab11fip5a rab11fip5b rasef2 sdf4 snapin stxbp1a sv2a syngr1b syngr2b syt11a syt11b syt13 syt1a syt2a syt2b syt5b
syt7a syt7b tmem79a tmem79b

GO term: exocytosis
A process of secretion by a cell that results in the release of intracellular molecules (e.g. hormones, matrix proteins) contained within a membrane-bounded vesicle. Exocytosis can occur either by full fusion, when the vesicle collapses into the plasma membrane, or by a kiss-and-run mechanism that involves the formation of a transient contact, a pore, between a granule (for example of chromaffin cells) and the plasma membrane. The latter process most of the time leads to only partial secretion of the granule content. Exocytosis begins with steps that prepare vesicles for fusion with the membrane (tethering and docking) and ends when molecules are secreted from the cell.
Identifier: GO:0006887
Synonyms: vesicle exocytosis
Parent terms: is a vesicle-mediated transport; is a secretion by cell
Child terms with annotated genes: regulated exocytosis (36); exocytic process (9)
